Metallo-dependent phosphatase-like
Homo sapiens, Harmonizome dataset InterPro Predicted Protein Domain Annotations

Link: https://www.ebi.ac.uk/interpro/entry/IPR029052
Set type: protein domain
Association: protein-protein domain associations by sequence similarity to domain signatures
Measurement: association by computational motif search

Genes (30):
ACP5, ACP7, ADPRM, CPPED1, CWF19L1, DBR1, MPPE1, MPPED1, MPPED2, MRE11, NT5E, PPEF1, PPEF2, PPP1CA, PPP1CB, PPP1CC, PPP2CA, PPP2CB, PPP3CA, PPP3CB, PPP3CC, PPP4C, PPP5C, PPP6C, SMPD1,
SMPDL3A, SMPDL3B, TMEM62, TMPPE, VPS29
